PDS5B
Homo sapiens, miEAA, NPInter mature

microRNAs (28):
- hsa-miR-100-3p
- hsa-miR-128-3p
- hsa-miR-1323
- hsa-miR-1827
- hsa-miR-196a-3p
- hsa-miR-200a-3p
- hsa-miR-200b-3p
- hsa-miR-203a-3p
- hsa-miR-204-5p
- hsa-miR-20b-3p
- hsa-miR-211-5p
- hsa-miR-2113
- hsa-miR-216b-5p
- hsa-miR-223-3p
- hsa-miR-302a-3p
- hsa-miR-330-3p
- hsa-miR-335-3p
- hsa-miR-4273
- hsa-miR-4274
- hsa-miR-4291
- hsa-miR-4328
- hsa-miR-513c-5p
- hsa-miR-514b-3p
- hsa-miR-515-3p
- hsa-miR-519e-3p
- hsa-miR-548l
- hsa-miR-548o-3p
- hsa-miR-641
